Organism: Gallus gallus
Source: Gene Ontology annotations
Aspect: biological process
Evidence codes: IBA biological aspect of ancestor; IEA electronic annotation

Genes annotated directly (2):
- BLOC1S5 (biogenesis of lysosomal organelles complex 1 subunit 5): involved in, IBA; IEA
- RAB32 (RAB32, member RAS oncogene family): involved in, IBA; IEA

Genes annotated directly: involved in, IEA (8):
ANKRD27, AP1G1, AP1M1, AP3D1, BLOC1S6, CD63, OCA2, RAB38

GO term: endosome to melanosome transport
The directed movement of substances from endosomes to the melanosome, a specialised lysosome-related organelle.
Identifier: GO:0035646
Parent terms: is a endosome to pigment granule transport
